# autosomal recessive nonsyndromic deafness 122

Organism: Mus musculus
Source: Rat Genome Database disease ontology annotations
Evidence codes: IAGP association of genotype and phenotype; ISO sequence orthology

An autosomal recessive nonsyndromic deafness characterized by postnatal onset of sensorineural hearing loss, affecting high frequencies first and progressing to deficits in all frequencies, that results in deafness by the second or third decade and has material basis in compound heterozygous mutation in the TMTC4 gene on chromosome 13q32.

Genes annotated directly (1):
- Tmtc4 (transmembrane and tetratricopeptide repeat containing 4): IAGP from MouseDO; ISO from OMIM

Identifier: DOID:0070669
Synonyms: DEAFNESS, AUTOSOMAL RECESSIVE 122; DFNB122; HEARING LOSS, AUTOSOMAL RECESSIVE 122
Parent terms: is a autosomal recessive nonsyndromic deafness
